Gene list: CL-40
Species: Homo sapiens
Database: Harmonizome dataset COSMIC Cell Line Gene Mutation Profiles
Description: cell line derived from large_intestine (Cancer Cell Line Encyclopedia)
Set type: cell line
Association: gene-cell line associations by mutation of gene in cell line
Measurement: gene mutation by data aggregation

Genes (454):
A1CF, ABCA10, ABCA2, ABL2, ABLIM3, ACIN1, ACVR2A, ADAM33, ADAMTS16, ADAMTS5, ADCY6, ADD1, ADGRL3, AHCTF1, AHNAK, ALDOB, ANK2, ANKRD35, ANKS1B, AP3M1, APC, APLP1, APOBEC3F, AQP7, ARHGAP19,
ARHGAP26, ARHGAP27, ARHGAP29, ARPP21, ASPG, ATF7, ATP13A1, ATXN3, BAZ2A, BLTP3B, BMPR2, BMS1, BOC, BPTF, BRWD1, BSN, BTN3A3, C4BPB, C8A, CABS1, CACNA1A, CACNA1E, CALN1, CAMSAP2, CAMTA1,
CAPN8, CARD11, CCDC180, CCDC88C, CD151, CD209, CD244, CD34, CDC25B, CDH18, CDH5, CEMIP2, CENATAC, CENPS, CFAP52, CFH, CHAT, CHPF2, CHRNA6, CHST5, CLEC4M, CLECL1, CNTFR, COL3A1, COL6A1,
COL7A1, CPPED1, CR1, CRNN, CRTAC1, CRYGB, CSF2RB, CSMD1, CSMD2, CSMD3, CSPG4, CTNND1, CYBB, CYLC2, CYP4F11, CYTH2, DAG1, DCHS1, DDX12P, DEPDC1B, DGKD, DIPK1A, DIS3L2, DMXL1, DNAH14,
DNAJC22, DNMT3B, DOCK10, DSTYK, DTX3, DUSP22, DYNC2I2, DYNLT2B, DYRK2, DZIP1L, ECE1, EEA1, EFCAB7, EFHB, EML4, EPB41L1, EPN3, FAAH2, FAM181B, FAT4, FBN3, FCRL5, FGF12, FLCN, FLG,
FLRT2, FMN1, FOCAD, FREM2, FREM3, FRMPD1, FTCD, FUS, GABRB3, GABRP, GABRQ, GALM, GDF15, GEMIN5, GLI3, GLIPR1L1, GLRB, GOLGA6L2, GOLGA8IP, GPC4, GPR101, GPR107, GPR35, GPRASP1, GPRC5B,
GRIN3B, GRIP1, GRK3, H1-6, HAUS3, HDAC4, HELZ2, HERC2, HHATL, HINFP, HK1, HLA-B, HLA-C, HMGA2, HS6ST1, HTR5A, HUWE1, IFIT5, IGDCC4, IGF2R, IKBKG, IL17RA, IL25, IL2RG, IL9,
IMPA1, INHA, INPP5J, INPPL1, INSC, IPO13, ITGA6, ITGAV, ITGB7, ITK, JAKMIP3, KCNA5, KCNC2, KCNH2, KCNK2, KCNN1, KCNQ4, KIAA1210, KIF20A, KIF25, KIF7, KIR3DL1, KLHL14, KLHL25, KMT2D,
KRAS, KRTAP4-8, LAMA5, LAMB4, LATS1, LCT, LDLR, LILRB2, LMF2, LOC81691, LOXHD1, LRBA, LRFN2, LRGUK, LRIG3, LRRIQ3, LSM11, LUC7L, MAGEB4, MAGEC2, MAGEE1, MAK, MAP2K7, MAP3K13, MDGA2,
MED16, MEIS3, MKNK2, MMP20, MPV17L2, MRGPRX3, MROH2B, MRPL47, MSH2, MTERF1, MTRF1, MUC19, MUC2, MUC4, MUC5AC, MUC5B, MUC6, MYH15, NAA15, NAF1, NAV3, NBPF3, NCOA2, NEFM, NELFB,
NFATC4, NHSL3, NIFK, NKRF, NLRP12, NLRP4, NLRP8, NOD2, NPPA, NR5A1, NT5DC3, NTM, NTMT1, NUMA1, OBSCN, OR11A1, OR12D2, OR13C4, OR2M4, OR4C13, OR4K15, OR5H1, OR5J2, OR7G1, OSBPL2,
OSTN, OTUD4P1, OXCT2, P2RX3, PARN, PCDH8, PCDHA12, PCDHA13, PCDHB7, PCDHGA1, PCDHGA11, PCDHGA5, PCDHGA6, PCDHGA9, PCDHGB4, PCSK4, PDCD11, PDE10A, PDK4, PER1, PER3, PGBD3, PGRMC1, PHACTR4, PHKA1,
PIGW, PIK3CA, PIK3R3, PKD1, PKD2, PLA2G4E, PLCL1, PLXNA4, PMM2, POLR3GL, PON3, PPEF2, PPFIA1, PPFIA2, PPFIBP2, PPM1H, PPP1R13L, PPWD1, PRDM16, PRDX6, PRKN, PRPF40A, PRRC2A, PRUNE2, PSMA3,
PTGER4, PTGS1, PTPRS, PYROXD1, RAD51B, RAI1, RALGDS, RARB, REV1, RFLNA, RHOT1, RIF1, RIGI, RIMS2, RNF213, ROBO2, ROBO4, RP1L1, RPH3AL, RRN3, RTN1, RTN3, RUMY1, RUSC2, RYR3,
SCAF4, SCML2, SCN11A, SCN5A, SDK2, SEC16A, SELENBP1, SEMA3C, SEMA3D, SGTB, SIRT5, SLC22A20P, SLC24A4, SLC5A11, SLC6A19, SLC9C2, SMC6, SNED1, SNX19, SORBS1, SORBS3, SOX9, SP140, SP3, SPAG1,
SPART, SPEG, SPP2, SPTB, SSTR1, ST8SIA2, STARD8, STOX2, SUSD6, SYK, SYNE1, SYNE2, SZT2, TACC2, TAF1L, TBC1D1, TBC1D19, TBC1D26, TBC1D9, TBXT, TCF20, TEAD4, TEX101, TIMELESS, TMEM183A,
TMEM201, TMEM40, TMEM71, TMPRSS11F, TOB1, TP53, TRANK1, TRAP1, TRAPPC12, TRIM16, TRIM64B, TRIP10, TRPC3, TRPM8, TSHZ2, TSPAN32, TSPAN4, TTF2, TTN, TUBB, TXNDC11, TYR, UBASH3B, UBQLNL, USH2A,
USP26, USP48, USP9X, UST, VCX, VCX2, VGLL4, VPS37A, VPS53, WDR87, WNT16, YIPF3, YLPM1, ZAP70, ZDHHC15, ZFYVE9, ZIC2, ZNF229, ZNF253, ZNF440, ZNF488, ZNF500, ZNF721, ZNF746, ZNF781,
ZNF837, ZNF90, ZSCAN2, ZSCAN22
